Set: YTA7
Organism: Saccharomyces cerevisiae
Source: YeastEnrichr library PPI Hubs BioGRID 2018
Set type: interaction partners of the named gene

Genes (119):
- RSC2 (Rsc2p)
- ORC1 (origin recognition complex subunit 1)
- RPA49 (DNA-directed RNA polymerase I subunit RPA49)
- SPT10 (Spt10p)
- MCM5 (MCM DNA helicase complex subunit MCM5)
- TDH3 (glyceraldehyde-3-phosphate dehydrogenase (phosphorylating) TDH3)
- VPS1 (dynamin-like GTPase VPS1)
- MCM7 (DNA replication licensing factor MCM7)
- RPB5 (DNA-directed RNA polymerase core subunit RPB5)
- CHD1 (chromatin-remodeling ATPase CHD1)
- RET1 (DNA-directed RNA polymerase III core subunit RET1)
- MCM3 (MCM DNA helicase complex subunit MCM3)
- TYE7 (Tye7p)
- ERB1 (ribosome biogenesis protein ERB1)
- HHO1 (histone H1)
- RFC3 (replication factor C subunit 3)
- MCM2 (MCM DNA helicase complex subunit MCM2)
- ASC1 (40S ribosomal protein RACK1 ASC1)
- CKB2 (casein kinase 2 regulatory subunit CKB2)
- MCM4 (MCM DNA helicase complex subunit MCM4)
- STH1 (RSC chromatin remodeling complex ATPase subunit STH1)
- RTT106 (Rtt106p)
- RSC6 (Rsc6p)
- RSC9 (Rsc9p)
- RSC3 (Rsc3p)
- CMR1 (Cmr1p)
- RPO21 (DNA-directed RNA polymerase II core subunit RPO21)
- NAN1 (Nan1p)
- PDP3 (Pdp3p)
- SRP40 (Srp40p)
- GZF3 (Gzf3p)
- DED1 (DEAD-box ATP-dependent RNA helicase DED1)
- FPR4 (peptidylprolyl isomerase FPR4)
- BEM3 (GTPase-activating protein BEM3)
- RVB2 (RuvB family ATP-dependent DNA helicase reptin)
- CKB1 (casein kinase 2 regulatory subunit CKB1)
- ISW1 (chromatin-remodeling ATPase ISW1)
- COY1 (CCAAT displacement transcription factor COY1)
- DOC1 (anaphase promoting complex subunit DOC1)
- RVB1 (RuvB family ATP-dependent DNA helicase pontin)
- DPB4 (DNA polymerase epsilon noncatalytic subunit)
- STE50 (Ste50p)
- NDL1 (Ndl1p)
- MMS22 (Mms22p)
- POB3 (FACT complex subunit POB3)
- HHT2 (histone H3)
- CDC48 (AAA family ATPase CDC48)
- YRA1 (RNA-binding protein YRA1)
- PRP43 (DEAH-box ATP-dependent RNA helicase PRP43)
- SBP1 (Sbp1p)
- TAF1 (histone acetyltransferase)
- TOF2 (Tof2p)
- RPA135 (DNA-directed RNA polymerase I core subunit RPA135)
- ERG20 (bifunctional (2E,6E)-farnesyl diphosphate synthase/dimethylallyltranstransferase)
- NAB2 (mRNA-binding protein NAB2)
- CKA2 (casein kinase 2 catalytic subunit CKA2)
- DSN1 (MIND complex subunit DSN1)
- HHF1 (histone H4)
- RPC82 (DNA-directed RNA polymerase III subunit C82)
- CDC28 (cyclin-dependent serine/threonine-protein kinase CDC28)
- HTZ1 (histone H2AZ)
- RFA1 (replication factor A subunit protein RFA1)
- RSC8 (Rsc8p)
- HTA1 (histone H2A)
- SSB1 (Hsp70 family ATPase SSB1)
- PDE2 (3',5'-cyclic-nucleotide phosphodiesterase PDE2)
- RPA43 (DNA-directed RNA polymerase I subunit RPA43)
- PUF3 (mRNA-binding protein PUF3)
- NOP56 (snoRNP complex protein NOP56)
- SNZ2 (pyridoxine biosynthesis protein SNZ2)
- TAF6 (TATA-binding protein-associated factor TAF6)
- RSC4 (Rsc4p)
- RPB2 (DNA-directed RNA polymerase II core subunit RPB2)
- TOP2 (DNA topoisomerase 2)
- DHH1 (DExD/H-box ATP-dependent RNA helicase DHH1)
- RPC40 (DNA-directed RNA polymerase core subunit RPC40)
- SAS3 (histone acetyltransferase)
- ARP9 (Arp9p)
- FPR3 (peptidylprolyl isomerase FPR3)
- HTB1 (histone H2B)
- RFC1 (replication factor C subunit 1)
- RPB10 (DNA-directed RNA polymerase core subunit RPB10)
- ULP1 (SUMO protease ULP1)
- HOS3 (histone deacetylase)
- CDC3 (septin CDC3)
- HHF2 (histone H4)
- PBP1 (Pbp1p)
- HTB2 (histone H2B)
- COP1 (coatomer subunit alpha)
- RSC58 (Rsc58p)
- NTO1 (Nto1p)
- RPA190 (DNA-directed RNA polymerase I core subunit RPA190)
- NPL6 (Npl6p)
- CKA1 (casein kinase 2 catalytic subunit CKA1)
- LSM12 (Lsm12p)
- PRP45 (mRNA splicing protein PRP45)
- MOT1 (DNA-binding ATPase)
- MAK21 (RNA-binding ribosome biosynthesis protein MAK21)
- RAD53 (serine/threonine/tyrosine protein kinase RAD53)
- SPT16 (chromatin-remodeling protein SPT16)
- RPB3 (DNA-directed RNA polymerase II core subunit RPB3)
- ACC1 (acetyl-CoA carboxylase ACC1)
- RPO31 (DNA-directed RNA polymerase III core subunit RPO31)
- NET1 (Net1p)
- FOB1 (replication fork barrier binding protein FOB1)
- RFC2 (replication factor C subunit 2)
- HDA2 (Hda2p)
- KAR2 (Hsp70 family ATPase KAR2)
- CCR4 (CCR4-NOT core exoribonuclease subunit CCR4)
- HTA2 (histone H2A)
- HHT1 (histone H3)
- SHO1 (osmosensor SHO1)
- EFT2 (elongation factor 2)
- TOP1 (DNA topoisomerase 1)
- BRR2 (ATP-dependent RNA helicase BRR2)
- IOC2 (Ioc2p)
- YTA7 (chromatin segregase YTA7)
- YHR020W (proline--tRNA ligase)
- HMO1 (Hmo1p)
